Relations of Homo sapiens RCC1L in curated interaction databases, through Pathway Commons

RCC1L interacts with ABT1 (BioGRID) [PMID 33961781]; ACAT1 (BioGRID) [PMID 32877691]; ACOT1 (BioGRID) [PMID 32877691]; ACOT2 (BioGRID) [PMID 32877691]; AFG2A (BioGRID) [PMID 26472760]; AFG3L2 (BioGRID) [PMID 32877691]; ALAS1 (BioGRID) [PMID 32877691]; ANGEL2 (BioGRID) [PMID 32877691]; ATP5IF1 (BioGRID) [PMID 32877691]; ATP5MF-PTCD1 (BioGRID) [PMID 32877691]; ATXN1 (IntAct/BioGRID) [PMID 23275563]; AUH (BioGRID) [PMID 32877691]; BCKDHA (BioGRID) [PMID 33961781]; BRCA1 (BioGRID) [PMID 22990118]; CBX6 (BioGRID) [PMID 33961781]; CLPB (BioGRID) [PMID 27499296]; CLPP (BioGRID) [PMID 33961781]; COQ2 (BioGRID) [PMID 27499296]; DHH (IntAct/BioGRID) [PMID 28514442, 33961781]; DHRS4 (BioGRID) [PMID 27499296]; ECH1 (BioGRID) [PMID 27499296]; ETFRF1 (BioGRID) [PMID 27499296]; FASTKD2 (BioGRID) [PMID 27667664, 32877691]; GADD45GIP1 (BioGRID) [PMID 33961781]; GFM1 (BioGRID) [PMID 32877691].
RCC1L interacts with GOLPH3 (IntAct/BioGRID) [PMID 26186194, 28514442, 33961781]; GTPBP10 (BioGRID) [PMID 27667664]; HNRNPU (BioGRID) [PMID 22939629]; HOGA1 (BioGRID) [PMID 27499296]; IGF2BP3 (BioGRID) [PMID 33961781]; ILF2 (BioGRID) [PMID 33961781]; KAT5 (IntAct) [PMID 32814053]; KCNK3 (IntAct) [PMID 36012204]; KIF14 (BioGRID) [PMID 31586073]; LIN28A (BioGRID) [PMID 33961781]; LMO3 (IntAct) [PMID 32814053]; LONP1 (BioGRID) [PMID 33961781]; LRPPRC (BioGRID) [PMID 32877691]; MCAT (BioGRID) [PMID 33961781]; METTL17 (BioGRID) [PMID 32877691]; MRPL11 (BioGRID) [PMID 32877691]; MRPL13 (BioGRID) [PMID 33961781]; MRPL2 (BioGRID) [PMID 33961781]; MRPL20 (BioGRID) [PMID 27667664]; MRPL30 (BioGRID) [PMID 33961781]; MRPL4 (BioGRID) [PMID 33961781]; MRPL45 (BioGRID) [PMID 26344197]; MRPL50 (IntAct/BioGRID) [PMID 26496610]; MRPL51 (BioGRID) [PMID 33961781]; MRPL58 (IntAct/BioGRID) [PMID 20186120, 32877691].
RCC1L interacts with MRPS12 (BioGRID) [PMID 32877691]; MRPS17 (BioGRID) [PMID 33961781]; MRRF (BioGRID) [PMID 32877691]; MT-RNR2 (BioGRID) [PMID 27667664]; MTERF3 (BioGRID) [PMID 33961781]; MTRES1 (BioGRID) [PMID 27499296, 32877691]; MTRFR (BioGRID) [PMID 32877691]; MYCN (BioGRID) [PMID 35013218]; NDUFV1 (BioGRID) [PMID 33961781]; NGRN (BioGRID) [PMID 27667664, 32877691]; NME6 (BioGRID) [PMID 21988832, 27499296, 27667664, 33961781, 34789336]; NR2C2 (BioGRID) [PMID 30463901]; NRDC (BioGRID) [PMID 27499296]; NUDT19 (BioGRID) [PMID 27499296]; PAIP1 (BioGRID) [PMID 33961781]; PIGY (BioGRID) [PMID 33961781]; PLEKHA4 (BioGRID) [PMID 31091453]; PMPCA (BioGRID) [PMID 27499296]; PMPCB (BioGRID) [PMID 27499296]; PRKN (BioGRID) [PMID 35256949, 35509820]; PRNP (BioGRID) [PMID 36543142]; PRORP (BioGRID) [PMID 33961781]; PRR3 (BioGRID) [PMID 33961781]; PTCD1 (BioGRID) [PMID 33961781]; RAF1 (BioGRID) [PMID 36244648].
RCC1L interacts with RBBP6 (IntAct/BioGRID) [PMID 18230642, 18624398]; RBM42 (IntAct/BioGRID) [PMID 28514442]; RBM47 (BioGRID) [PMID 33961781]; RBMS2 (BioGRID) [PMID 33961781]; RBMS3 (BioGRID) [PMID 33961781]; RECQL4 (BioGRID) [PMID 29229926]; RHOG (BioGRID) [PMID 31871319]; RPL31 (BioGRID) [PMID 33961781]; RPUSD3 (BioGRID) [PMID 27667664]; RPUSD4 (BioGRID) [PMID 27667664, 33961781]; SELENOO (BioGRID) [PMID 33961781]; SETDB1 (IntAct) [PMID 32814053]; SRSF7 (BioGRID) [PMID 33961781]; SSBP1 (BioGRID) [PMID 32877691]; STARD7 (BioGRID) [PMID 27499296]; SYNCRIP (BioGRID) [PMID 22939629]; TBRG4 (BioGRID) [PMID 27667664, 32877691]; TEFM (BioGRID) [PMID 27667664]; TFAP2A (IntAct) [PMID 24835590]; TRIM67 (BioGRID) [PMID 36215168]; TRUB2 (BioGRID) [PMID 27499296, 27667664, 32877691, 33961781]; UBE2O (BioGRID) [PMID 36273042]; UBR2 (BioGRID) [PMID 33961781]; WNT1 (BioGRID) [PMID 27667664]; YARS2 (BioGRID) [PMID 33961781].
RCC1L interacts with YBX2 (BioGRID) [PMID 33961781]; YWHAG (IntAct) [PMID 32814053]; ZNF346 (BioGRID) [PMID 33961781]; ZRANB1 (BioGRID) [PMID 35944360].